Organism: Homo sapiens
Source: Enrichr library Virus-Host PPI P-HIPSTer 2020
Set type: human proteins that interact, or are predicted to interact, with a virus or viral protein
Resource: http://phipster.org/

Genes (46):
- AP2A1 (adaptor related protein complex 2 subunit alpha 1)
- APP (amyloid beta precursor protein)
- ARHGEF4 (Rho guanine nucleotide exchange factor 4)
- ATM (ATM serine/threonine kinase)
- B2M (beta-2-microglobulin)
- BAG3 (BAG cochaperone 3)
- BRCA1 (BRCA1 DNA repair associated)
- CD8A (CD8 subunit alpha)
- CTNNB1 (catenin beta 1)
- EGFR (epidermal growth factor receptor)
- ERBB2 (erb-b2 receptor tyrosine kinase 2)
- ERBB3 (erb-b2 receptor tyrosine kinase 3)
- EZR (ezrin)
- FN1 (fibronectin 1)
- GRB2 (growth factor receptor bound protein 2)
- GRK2 (G protein-coupled receptor kinase 2)
- HLA-A (major histocompatibility complex, class I, A)
- IGSF8 (immunoglobulin superfamily member 8)
- ITGA4 (integrin subunit alpha 4)
- KIR3DS1 (killer cell immunoglobulin like receptor, three Ig domains and short cytoplasmic tail 1)
- LILRB1 (leukocyte immunoglobulin like receptor B1)
- LILRB2 (leukocyte immunoglobulin like receptor B2)
- MSN (moesin)
- NPM1 (nucleophosmin 1)
- PFAS (phosphoribosylformylglycinamidine synthase)
- PIK3R1 (phosphoinositide-3-kinase regulatory subunit 1)
- SFN (stratifin)
- SQSTM1 (sequestosome 1)
- SRC (SRC proto-oncogene, non-receptor tyrosine kinase)
- STAT1 (signal transducer and activator of transcription 1)
- STAT3 (signal transducer and activator of transcription 3)
- SUMO1 (small ubiquitin like modifier 1)
- SUMO2 (small ubiquitin like modifier 2)
- TARS1 (threonyl-tRNA synthetase 1)
- TERF1 (telomeric repeat binding factor 1)
- TERF2 (telomeric repeat binding factor 2)
- THBS1 (thrombospondin 1)
- UBC (ubiquitin C)
- UBD (ubiquitin like modifier D)
- VCAM1 (vascular cell adhesion molecule 1)
- YWHAB (tyrosine 3-monooxygenase/tryptophan 5-monooxygenase activation protein beta)
- YWHAE (tyrosine 3-monooxygenase/tryptophan 5-monooxygenase activation protein epsilon)
- YWHAG (tyrosine 3-monooxygenase/tryptophan 5-monooxygenase activation protein gamma)
- YWHAH (tyrosine 3-monooxygenase/tryptophan 5-monooxygenase activation protein eta)
- YWHAQ (tyrosine 3-monooxygenase/tryptophan 5-monooxygenase activation protein theta)
- YWHAZ (tyrosine 3-monooxygenase/tryptophan 5-monooxygenase activation protein zeta)

Set: Norovirus Hu/GII-4/CGMH20/2009/TW major viral capsid protein (gene: VP1)
